GO term: alpha-ketoglutarate transmembrane transporter activity
Species: Bos taurus
Database: Gene Ontology annotations
Description: Enables the transfer of alpha-ketoglutarate from one side of a membrane to the other. Alpha-ketoglutarate (or oxoglutarate) is a compound with important roles in carbohydrate and amino acid metabolism, especially in transamination reactions and as a component of the TCA cycle.
Identifier: GO:0015139
Synonyms: 2-oxoglutarate transporter activity
Parent terms: is a dicarboxylic acid transmembrane transporter activity
Child terms with annotated genes: oxoglutarate:malate antiporter activity (1)
Aspect: molecular function
Evidence codes: IEA electronic annotation; ISS sequence or structural similarity

Genes annotated directly (4):
- SLC25A11 (solute carrier family 25 member 11): enables, IEA
- SLC22A6 (solute carrier family 22 member 6): enables, IEA; ISS
- SLC13A2 (solute carrier family 13 member 2): enables, IEA
- SLC22A7 (solute carrier family 22 member 7): enables, ISS; IEA
